Organism: Homo sapiens
Source: Orphanet rare diseases and associated genes

Associated genes (1):
- RYR1 (ryanodine receptor 1): disease-causing germline mutation(s), PMID:24951453

Disease: Congenital myopathy with myasthenic-like onset
Congenital myopathy with myasthenic-like onset is a rare, genetic, non-dystrophic myopathy characterized by fatigable muscle weakness associated with congenital myopathy. Patients present with axial hypotonia, myopathic facies with fatigable ptosis, feeding difficulties, delayed gross motor development and proximal limb weakness with a RYR1-related typical pattern of muscle involvement (i.e. severe involvement of the soleus muscle and sparring of the rectus femoris, sartorius, gracilis and semitendinous muscles). Scoliosis and frequent respiratory tract infections are additional observed features.
Identifier: ORPHA:424107
Parent terms: is a Neurological muscular channelopathy due to a genetic ryanodine receptor defect; is a Congenital myopathy
